# regulation of long-chain fatty acid import into cell

Organism: Rattus norvegicus
Source: Gene Ontology annotations
Aspect: biological process
Evidence codes: IEA electronic annotation; ISO sequence orthology

Any process that modulates the frequency, rate or extent of long-chain fatty acid import into a cell.

Genes annotated directly (1):
- Eprs1 (glutamyl-prolyl-tRNA synthetase 1): involved in, IEA; ISO

Further genes annotated to more specific terms (8):
Acsl1, Acsl5, Irs2, Thbs1, Akt1, Fabp3, Akt2, Acsl6

Identifier: GO:0140212
Parent terms: is a regulation of fatty acid transport
Regulates: regulates long-chain fatty acid import into cell
Child terms with annotated genes: regulation of long-chain fatty acid import across plasma membrane (7); negative regulation of long-chain fatty acid import into cell (4); positive regulation of long-chain fatty acid import into cell (4)
